# PMC9685809-DataSheet 2.pdf-28-ALK ALK

Organism: Homo sapiens
Source: Enrichr library Rummagene kinases
Set type: gene sets mined from supplementary tables of open-access papers
Resource: https://rummagene.com/

Genes (33):
- APC (APC regulator of Wnt signaling pathway)
- ARID1A (AT-rich interaction domain 1A)
- ATF1 (activating transcription factor 1)
- ATIC (5-aminoimidazole-4-carboxamide ribonucleotide formyltransferase/IMP cyclohydrolase)
- ATM (ATM serine/threonine kinase)
- ATR (ATR checkpoint kinase)
- BMPR1A (bone morphogenetic protein receptor type 1A)
- BRCA2 (BRCA2 DNA repair associated)
- CDK8 (cyclin dependent kinase 8)
- CHD8 (chromodomain helicase DNA binding protein 8)
- CRKL (CRK like proto-oncogene, adaptor protein)
- CTNNB1 (catenin beta 1)
- ERBB4 (erb-b2 receptor tyrosine kinase 4)
- ERCC1 (ERCC excision repair 1, endonuclease non-catalytic subunit)
- EXT1 (exostosin glycosyltransferase 1)
- EXT2 (exostosin glycosyltransferase 2)
- FANCD2 (FA complementation group D2)
- FAT1 (FAT atypical cadherin 1)
- FBXW7 (F-box and WD repeat domain containing 7)
- GRIN2A (glutamate ionotropic receptor NMDA type subunit 2A)
- KDR (kinase insert domain receptor)
- KMT2B (lysine methyltransferase 2B)
- MAP3K1 (mitogen-activated protein kinase kinase kinase 1)
- NRG1 (neuregulin 1)
- NSD1 (nuclear receptor binding SET domain protein 1)
- PIK3CA (phosphatidylinositol-4,5-bisphosphate 3-kinase catalytic subunit alpha)
- PKHD1 (PKHD1 ciliary IPT domain containing fibrocystin/polyductin)
- PLCB4 (phospholipase C beta 4)
- ROS1 (ROS proto-oncogene 1, receptor tyrosine kinase)
- SETD2 (SET domain containing 2, histone lysine methyltransferase)
- SMAD2 (SMAD family member 2)
- TERT (telomerase reverse transcriptase)
- TP53 (tumor protein p53)

Study: PMC9685809
